Gene set: tilt
Species: Homo sapiens
Database: Harmonizome dataset GeneRIF Biological Term Annotations
Set type: biological term
Association: gene-biological term associations from literature-supported statements describing functions of genes
Measurement: association by literature curation

Genes (17):
- ADORA2A (adenosine A2a receptor)
- ADRA1A (adrenoceptor alpha 1A)
- ADRB1 (adrenoceptor beta 1)
- ADRB2 (adrenoceptor beta 2)
- DBH (dopamine beta-hydroxylase)
- EDN1 (endothelin 1)
- FGF9 (fibroblast growth factor 9)
- FN1 (fibronectin 1)
- GNB3 (G protein subunit beta 3)
- HTT (huntingtin)
- LRP6 (LDL receptor related protein 6)
- MAP3K1 (mitogen-activated protein kinase kinase kinase 1)
- MPL (MPL proto-oncogene, thrombopoietin receptor)
- MYO6 (myosin VI)
- SERPINB2 (serpin family B member 2)
- SLC6A4 (solute carrier family 6 member 4)
- SOX9 (SRY-box transcription factor 9)
